Organism: Mus musculus
Source: Mouse Genome Informatics, Mammalian Phenotype annotations of single-gene genotypes

Genes whose perturbation gives this phenotype (8):
- Nsmce2 (NSE2/MMS21 homolog, SMC5-SMC6 complex SUMO ligase): Nsmce2<Gt(AA0032)Wtsi>/Nsmce2<+> PMID:26443207
- Ttyh1 (tweety family member 1): Ttyh1<tm1Tohe>/Ttyh1<tm1Tohe> PMID:20568244
- Lats2 (large tumor suppressor 2): Lats2<tm1Noj>/Lats2<tm1Noj> PMID:17478426
- Spart (spartin): Spart<tm1.1Xen>/Spart<tm1.1Xen> PMID:22619377
- Cep55 (centrosomal protein 55): Cep55<tm1a(EUCOMM)Hmgu>/Cep55<tm1a(EUCOMM)Hmgu> PMID:32269212
- Aurkb (aurora kinase B): Aurkb<tm1.1Mama>/Aurkb<tm1.1Mama> PMID:21613325
- Cdca8 (cell division cycle associated 8): Cdca8<tm1Tatn>/Cdca8<tm1Tatn> PMID:18337066
- Pfn1 (profilin 1): Pfn1<tm1Fgi>/Pfn1<+> PMID:36599901

Further genes annotated to more specific terms (8):
Birc5, Ctnnd1, Daxx, Fzr1, Glrx3, Katnb1, Nek7, Slc4a1

Phenotype: increased cell nucleus count
greater than one nuclei present per cell body when one is expected; often due to failed cytokinesis
Identifier: MP:0003707
Parent terms: is a abnormal cell nucleus count
Child terms with annotated genes: binucleate (9)
